Set: Myocardial Infarction_Myocardial tissue_GSE4105
Species: Homo sapiens
Database: Harmonizome dataset GEO Signatures of Differentially Expressed Genes for Diseases
Study: GSE4105
Link: http://www.ncbi.nlm.nih.gov/geo/query/acc.cgi?acc=GSE4105
Set type: disease perturbation
Association: gene-disease associations by differential expression of gene following disease perturbation
Measurement: gene expression by microarray

Increased expression (300):
UFC1, EEF1B2, GUSB, ESAM, TMEM88, RACK1, LTA4H, PCBP2, CR1L, RBM5, RPSA, RPL8, RPS21, M6PR, SDCBP, RPS26, CD47, RPL15, AP2M1, ANXA7, RPS7, MYO5A, RPS3, RPL27, SMARCB1,
NUP37, DHX15, LYPLA2, LBR, IL18, DNAJC10, PPIA, RPS9, SQOR, RPL11, RASA1, RPS2, HMGN1, SPCS2, RPL18, PIAS3, PLRG1, PDCD6, DPAGT1, ABRAXAS2, EIF4H, RPL35, RPLP0, NSF, ARCN1,
CNOT4, AHCYL1, RPS12, SMNDC1, GBA1, CARM1, ZMYND8, GATM, GEMIN8, ZUP1, RPS19, DPM2, OSBPL9, RECQL, MACROH2A1, RPS20, ARL4A, ASAH1, TUBB, ELOVL1, GAK, GMPR2, AKAP10, GRK2, AHCY,
RPL31, EXOC5, SENP6, RPL12, PSMD5, RGS10, USPL1, EIF6, DHCR7, ACTR3, LTV1, CLP1, RPS8, SGPP1, NUCB2, PPP2CB, MED28, TRIM28, LEPROTL1, PPP1R11, MNT, RPS27A, DDX23, GNB1, HBP1,
SNX3, RNF4, PRKD2, FNTA, VAV1, DAD1, PDLIM7, RPL3, BCAP31, SGCE, RPL37, BCAS2, PTPA, PRR3, TMBIM6, GNB2, LMAN2, ACTB, DYNLL1, BTF3, SF3A3, BUD13, EGLN2, RPL10A, SEC61G,
RPS15, MECOM, EZR, TSPO, NEDD9, SFXN1, IMPDH2, RPS28, XPO1, CHMP5, SNAP23, MAPK6, LARP1, SNRNP200, TUBGCP2, HEATR5A, RAB6A, COPB2, CDK5, WDR1, USF1, ANXA5, RPS6KC1, A3GALT2, TRPM4,
RNGTT, PQBP1, CTNNBIP1, CTSB, PLEKHB2, SSB, RBPJ, NDFIP2, GLCE, MAPRE1, PUM2, RPL22, RTN1, CUL4B, CHMP2A, RPS24, ARPC2, TRAPPC1, WARS1, CD9, RAB35, GAB1, SLC35A4, BTRC, PTGES3,
RPL13A, AKR1A1, LCK, HTATIP2, NTAN1, RPL5, RPS5, PLXNB2, PRKCH, B4GALT6, POLR1E, CEBPG, PAFAH1B2, USP8, ST14, VPS9D1, ANKRD24, KMT5C, DCAKD, ARPC5, NINJ1, YWHAZ, PSME3, MEX3C, ARL10,
CAVIN3, DPM3, RPS25, APPL1, SPTAN1, DHFR, IRF1, ALOX5AP, CCL4, SLC61A1, EIF3F, VEGFC, CAPRIN1, TMX1, RPS4Y1, EMCN, MOB3A, PTEN, ILK, TCF4, TPP1, TRIP10, CAND1, LSM7, TAF6L,
SELENOT, GFUS, ZNF706, TEX261, ANKRD17, PRDX1, RAC1, TOE1, FRMD6, ANKRD13A, CAPG, IQGAP1, TLN1, AP3B1, EIF3B, SMPDL3A, TYROBP, RNF19A, MIF4GD, SSR4, MAX, GRK6, HIP1, NANS, PLOD3,
B9D1, DRAM2, ARHGAP18, XYLT2, LMBRD1, SAT1, WDR43, TFG, AIDA, CCND1, FBXL20, THRAP3, ZDHHC3, DESI2, ZNF592, CHCHD5, RASSF4, TK1, KRTCAP2, ACACA, PTPN18, MORF4L1, LPAR1, ACTG1, SPSB3,
CERK, CNP, ENDOD1, PFDN5, ANXA6, CDK17, SFT2D1, SEPHS1, JRK, MRPS5, AAK1, IAH1, H4C14, TRAPPC8, PPP6C, DDX19A, FAM120A, ANXA4, NPM1, SPCS1, KAT14, TAB2, LPCAT3, APP, CNOT9

Decreased expression (300):
DNAJA2, PEX13, ZC3HC1, SLC25A27, ISOC1, HEATR6, EIF2AK1, PTPRR, INSIG2, POLDIP2, NME6, ARL2BP, DMAC2, NIPAL2, GABARAPL2, TCAIM, ULK1, PHKB, ISCA1, GDF11, RHOBTB1, SAP130, PSME4, WDTC1, TSPAN3,
TRDN, ATG16L1, DOCK1, DLD, HSPA8, POLR2B, INPP1, EIF4A2, STAU2, MTMR3, TOMM6, SLC6A8, TMEM80, ALKBH3, NQO2, MT-CYB, UBE2B, GSTO1, GALNT2, MLH1, GINM1, RAB28, ASB8, PDPK1, SCOC,
DYNLL2, ANAPC16, FLAD1, NR2F6, NCDN, RNMT, WNK2, NDUFS1, TECR, PPME1, RXRB, SF3B2, HIBADH, FIS1, KANSL2, LACTB2, SURF2, FKTN, MFN1, RPL23, EMC4, LAMA2, POLG2, VCL, RDM1,
BIRC3, MRPL51, NUDT3, EYA3, TMEM11, RRAS2, ACYP1, FHL2, CCDC126, MAPK8IP1, MTMR2, PNKD, SCFD2, AQP1, NUS1, PPP2R5B, VPS25, BABAM1, SCN7A, MCEE, SDHC, ATP5MC1, ZMIZ1, UQCRB, NDUFS8,
SYF2, VPS37C, RHOT2, HBS1L, PHKA1, ARL6IP5, FNDC5, SRP14, KCNK2, COX5A, TOB1, CDC34, OXCT1, FBXO6, ABHD11, DLST, ACSF3, TMED4, HDAC11, COX19, ATPAF1, MT-ND1, MAPK1, ATP2C1, DIS3L2,
PLEKHB1, PDP2, ADRA1B, PHYH, FAM114A2, NDUFA6, CIAO2A, DDX42, SEM1, PRDX2, ASIC2, ZNF821, STRN3, HIGD2A, TRAPPC6B, PTPMT1, ZC3H7A, APOA5, USP39, ALKBH7, RCSD1, POLD2, HSPB6, NDUFA1, CD320,
BRMS1L, NEU1, ZNF672, SLC25A4, MCCC1, ITPKB, PPP2R1A, LYRM2, MT-CO1, MMACHC, ARHGAP21, DMPK, POLR2J, MRPL45, MRPL18, MPND, DNAJC15, ZMAT2, OLA1, SMTN, CBX8, ITGB1BP2, AAGAB, PPARD, CKM,
TIMM44, KPNA1, NAE1, ATG12, PGP, SPINK8, DDT, DCTN6, TXNRD2, LMO7, RBPMS, B4GALNT4, ITFG1, MAEA, KCNA2, MRPS33, ATP6V1D, NDUFA12, LSM6, LIMD1, CPE, MT-ND3, NDUFAF7, UBR3, ACTR1B,
SUCLG1, VDAC1, NUDT16, TRIM32, UBR5, USP21, RNF187, NSMCE4A, FAM178B, HSPD1, CDKAL1, PDHX, CYP4B1, MBLAC1, DSP, ACTR1A, GAPDH, NALCN, RNASEK, NFKBIB, CXXC5, CASP7, INPP4A, RGMA, NR1D1,
ECSIT, CAPN9, NTPCR, NPRL3, SYDE1, SLC11A2, CA14, VTA1, LRRC14B, ACTC1, TMCC2, EGR3, SOCS6, RTN2, MAT2B, RABGGTB, SIRT2, RPL10, TIMM17A, TTC5, FYTTD1, ADSS1, CGRRF1, SORBS2, METTL5,
KIF1C, PCMTD2, SORBS3, CYC1, NFRKB, MRPS2, ATP6V0A1, SCN1B, HSPA4, SLC25A5, PPP3CB, DNAJC7, YAE1, TST, SYT13, ATP5MC3, COPS9, PLSCR3, SSU72, ESD, SYNJ2BP, YLPM1, ACOX3, EML4, LMO4,
ZNF35, UBL3, XRN2, RUNDC3A, PTPN3, HK2, RNF14, ZNF274, GPSM1, MAP1A, COA5, PITPNM1, LSG1, IVD, TNNC1, BTBD6, ALDH2, PIK3CA, PRKAB2, LSM14A, CNBP, INO80E, LEPR, DCAF11, DCUN1D4
